# autosomal recessive nonsyndromic deafness 101

Organism: Xenopus tropicalis
Source: Alliance of Genome Resources disease annotations
Evidence codes: IEA electronic annotation

An autosomal recessive nonsyndromic deafness that has material basis in mutation in the GRXCR2 gene on chromosome 5q32.

Associated genes (1):
- grxcr2 (glutaredoxin, cysteine rich 2): implicated via orthology, IEA based on GRXCR2 (Hsa)

Identifier: DOID:0110462
Synonyms: autosomal recessive deafness 101; AUTOSOMAL RECESSIVE NONSYNDROMIC HEARING LOSS 101; DEAFNESS, AUTOSOMAL RECESSIVE 101; DFNB101; GRXCR2-related condition
Parent terms: is a autosomal recessive nonsyndromic deafness
